GO term: lymphocyte migration
Species: Xenopus laevis
Database: Gene Ontology annotations
Description: The movement of a lymphocyte within or between different tissues and organs of the body.
Identifier: GO:0072676
Parent terms: is a mononuclear cell migration
Aspect: biological process
Evidence codes: IEA electronic annotation

Genes annotated directly (1):
- tbx21.L (T-box 21 L homeolog): acts upstream of or within, IEA
